Organism: Aspergillus nidulans FGSC A4
Source: Gene Ontology annotations
Aspect: cellular component
Evidence codes: IBA biological aspect of ancestor; IEA electronic annotation

Genes annotated directly (5):
- ANIA_04766 (uncharacterized protein): part of, IBA
- ANIA_03168 (H(+)-transporting V0 sector ATPase subunit d): part of, IBA; IEA
- ANIA_00110 (H(+)-transporting V1 sector ATPase subunit D): part of, IBA; IEA
- ANIA_05083: part of, IBA
- ANIA_05606 (H(+)-transporting V0 sector ATPase subunit a): part of, IBA

Genes annotated directly: part of, IEA (4):
ANIA_07603, ANIA_01195, ANIA_09107, ANIA_04718

Further genes annotated to more specific terms (3):
ANIA_01211 ANIA_06232 ANIA_11332

GO term: vacuolar proton-transporting V-type ATPase complex
A proton-transporting two-sector ATPase complex found in the vacuolar membrane, where it acts as a proton pump to mediate acidification of the vacuolar lumen.
Identifier: GO:0016471
Synonyms: vacuolar hydrogen-translocating V-type ATPase complex
Parent terms: is a proton-transporting V-type ATPase complex; part of vacuolar membrane
Child terms with annotated genes: vacuolar proton-transporting V-type ATPase, V0 domain (6); vacuolar proton-transporting V-type ATPase, V1 domain (5)
